# cytochrome-b5 reductase activity, acting on NADH

Organism: Canis lupus familiaris
Source: Gene Ontology annotations
Aspect: molecular function
Evidence codes: EXP inferred from experiment; IEA electronic annotation

Catalysis of the reaction: 2 Fe(III)-[cytochrome b5] + NADH = 2 Fe(II)-[cytochrome b5] + NAD+ + H+.

Genes annotated directly (1):
- CYB5R3 (cytochrome b5 reductase 3): enables, EXP PMID:16814740; IEA

Genes annotated directly: enables, IEA (4):
- CYB5R2 (cytochrome b5 reductase 2)
- CYB5R5 (cytochrome b5 reductase 5 (putative))
- CYB5R4 (cytochrome b5 reductase 4)
- CYB5R1 (cytochrome b5 reductase 1)

Identifier: GO:0090524
Parent terms: is a cytochrome-b5 reductase activity, acting on NAD(P)H
